microRNA set: negative regulation by host of viral glycoprotein metabolic process (GO:0044871)
Species: Mus musculus
Database: miEAA, GO Annotations indirect mature

microRNAs (1):
mmu-miR-224-5p
